Set: Betacoronavirus England 1 N protein (gene: N)
Species: Homo sapiens
Database: Enrichr library Virus-Host PPI P-HIPSTer 2020
Set type: human proteins that interact, or are predicted to interact, with a virus or viral protein
Resource: http://phipster.org/

Genes (19):
- ATM (ATM serine/threonine kinase)
- CD8A (CD8 subunit alpha)
- CSNK2A1 (casein kinase 2 alpha 1)
- EZR (ezrin)
- FN1 (fibronectin 1)
- GRB2 (growth factor receptor bound protein 2)
- GSK3B (glycogen synthase kinase 3 beta)
- SFN (stratifin)
- SRC (SRC proto-oncogene, non-receptor tyrosine kinase)
- STAT1 (signal transducer and activator of transcription 1)
- STAT3 (signal transducer and activator of transcription 3)
- TUBA1A (tubulin alpha 1a)
- VCP (valosin containing protein)
- YWHAB (tyrosine 3-monooxygenase/tryptophan 5-monooxygenase activation protein beta)
- YWHAE (tyrosine 3-monooxygenase/tryptophan 5-monooxygenase activation protein epsilon)
- YWHAG (tyrosine 3-monooxygenase/tryptophan 5-monooxygenase activation protein gamma)
- YWHAH (tyrosine 3-monooxygenase/tryptophan 5-monooxygenase activation protein eta)
- YWHAQ (tyrosine 3-monooxygenase/tryptophan 5-monooxygenase activation protein theta)
- YWHAZ (tyrosine 3-monooxygenase/tryptophan 5-monooxygenase activation protein zeta)
